DYNLT3 (Homo sapiens): relations recorded in curated interaction databases

DYNLT3 interacts with BMP2K (IntAct) [PMID 35452674]; BUB3 (IntAct) [PMID 17289665]; C2orf15 (IntAct/BioGRID) [PMID 32296183]; CCL28 (IntAct/BioGRID) [PMID 32296183]; CD5 (HPRD) [PMID 9692886]; CDH11 (BioGRID) [PMID 35831314]; DCTN3 (BioGRID) [PMID 22939629]; DNAH7 (IntAct) [PMID 20360068]; DYNC1H1 (IntAct/BioGRID) [PMID 22939629, 26496610, 35831314]; DYNC1I1 (BioGRID) [PMID 12475239, 28718761, 33961781]; DYNC1I2 (IntAct/BioGRID/HPRD) [PMID 16189514, 28718761, 31515488, 32296183, 33961781, 35271311]; DYNC1LI1 (BioGRID) [PMID 22863883, 22939629, 33961781, 35271311, 35831314]; DYNC1LI2 (BioGRID) [PMID 22863883, 22939629]; DYNLL1 (BioGRID) [PMID 35271311, 35831314]; DYNLT1 (IntAct/BioGRID) [PMID 27173435, 28718761, 32296183, 35831314]; DYNLT2B (IntAct/BioGRID) [PMID 27173435]; EZH2 (BioGRID) [PMID 24457600]; HTRA1 (IntAct) [PMID 21622153]; MAPRE1 (BioGRID) [PMID 35271311]; MGARP (BioGRID) [PMID 33961781]; NIF3L1 (IntAct/BioGRID) [PMID 25416956]; NUDCD3 (BioGRID) [PMID 35831314]; PAFAH1B1 (IntAct/BioGRID) [PMID 27173435]; PMS1 (IntAct/BioGRID) [PMID 32296183]; PRKN (BioGRID) [PMID 35256949].
DYNLT3 interacts with PVR (HPRD) [PMID 11751937]; RPA1 (BioGRID) [PMID 35831314]; RPS16 (BioGRID) [PMID 22863883]; RPS29 (BioGRID) [PMID 22863883]; RPS3 (BioGRID) [PMID 22863883]; SERBP1 (BioGRID) [PMID 22863883]; SNX4 (BioGRID) [PMID 35831314]; TESC (IntAct/BioGRID/HPRD) [PMID 16189514]; TPR (BioGRID) [PMID 35831314]; TRIM67 (BioGRID) [PMID 36215168]; UBA2 (BioGRID) [PMID 35831314]; VDAC1 (HPRD) [PMID 12009301]; ZC3H14 (IntAct/BioGRID) [PMID 32296183].
DYNLT3 is in a complex with DYNC2H1 (CORUM) [PMID 25205765]; DYNC2I1 (CORUM) [PMID 25205765]; DYNC2I2 (CORUM) [PMID 25205765]; DYNC2LI1 (CORUM) [PMID 25205765]; DYNLL1 (CORUM) [PMID 25205765]; DYNLL2 (CORUM) [PMID 25205765]; DYNLRB1 (CORUM) [PMID 25205765]; DYNLRB2 (CORUM) [PMID 25205765]; DYNLT1 (CORUM) [PMID 25205765]; DYNLT2B (CORUM) [PMID 25205765]; NUDCD3 (CORUM) [PMID 25205765].